response to DDT
Drosophila melanogaster, Gene Ontology annotations

Any process that results in a change in state or activity of a cell or an organism (in terms of movement, secretion, enzyme production, gene expression, etc.) as a result of a DDT stimulus. DDT, dichlorodiphenyltrichloroethane, is a chlorinated hydrocarbon pesticide moderately toxic to humans and other animals.

Identifier: GO:0046680
Parent terms: is a response to insecticide
Aspect: biological process
Evidence codes: IBA biological aspect of ancestor; IMP mutant phenotype

Genes annotated directly (4):
- Cyp12d1-d (Cytochrome P450 12d1 distal): involved in, IMP PMID:17456446
- Cyp12d1-p (Cytochrome P450 12d1 proximal): involved in, IMP PMID:17456446
- Cyp6a2 (Cytochrome P450 6a2): involved in, IMP PMID:24038867
- Cyp6g1 (Cytochrome P450 6g1): involved in, IMP PMID:12351787; IMP PMID:12826097; IMP PMID:17456446; IMP PMID:20585622; 1 more

Genes annotated directly: involved in, IBA (5):
- Cyp6v1 (Cytochrome P450 6v1)
- Cyp6g2 (Cytochrome P450 6g2)
- Cyp6w1 (Cytochrome P450 6w1)
- Cyp6t3 (Cytochrome P450 6t3)
- Cyp6t1 (Cytochrome P450 6t1)
